Gene list: Uranium
Species: Homo sapiens
Database: Harmonizome dataset CTD Gene-Chemical Interactions
Link: http://ctdbase.org/detail.go?type=chem&acc=D014501
Set type: chemical
Association: gene-chemical associations by manual literature curation
Measurement: association by literature curation

Genes (20):
HMGB1, CYP27A1, TNF, SPP1, ACTB, CCL2, IL1B, SLC34A1, PTH, BGLAP, IFNG, SLC11A2, YWHAB, NOS3, IL4, NOS2, IL10, TF, IL18, ACP5
